Organism: Xenopus tropicalis
Source: Xenbase phenotype annotations

Genes whose perturbation gives this phenotype (1):
- rasip1 (Ras interacting protein 1): morpholino injection PMID:19272373

Phenotype: decreased size of the trunk vasculature
An abnormal reduction in the size of the trunk vasculature.
Identifier: XPO:0128097
Synonyms: abnormally small trunk vasculature
